Organism: Mus musculus
Source: Alliance of Genome Resources curated wild-type expression (part 5 of 6)
Aspect: anatomical structure
Further genes annotated only to more specific terms: 3209

Genes expressed here, continued:
- Mir129-2: (TS23, RNA in situ) PMID:21267068
- Fzd4: (TS20, RNA in situ) PMID:17582687; (TS22, RNA in situ) PMID:14681479; 2 more
- Lamp2: (TS19, RNA in situ) PMID:16602821
- Fgf8: (TS19, RNA in situ) PMID:10381577; (TS19, RNA in situ) PMID:8582274; 16 more
- Zfp516: (TS22, RNA in situ) PMID:14681479
- Trim25: (TS22, RNA in situ) PMID:14681479
- Acly: (TS22, RNA in situ) PMID:14681479
- Memo1: (TS22, RNA in situ) PMID:14681479
- Tcf25: (TS26, RNA in situ) PMID:12107429
- Ackr4: (TS19, RNA in situ) PMID:16602821
- Erdr1x: (TS19, RNA in situ) PMID:16602821
- Kif5a: (TS22, RNA in situ) PMID:14681479; (TS19, RNA in situ) PMID:16602821
- Nrep: (TS19, RNA in situ) PMID:16602821
- Grm5: (TS19, RNA in situ) PMID:16602821
- Elavl2: (TS19, RNA in situ) PMID:16602821
- Sbk1: (TS22, RNA in situ) PMID:14681479
- Ccl2: (TS19, RNA in situ) PMID:16602821
- Naxe: (TS19, RNA in situ) PMID:16602821
- Foxg1: (TS19, RNA in situ) PMID:7815060; (TS17, RNA in situ) PMID:7815060; 1 more
- Colgalt2: (TS19, RNA in situ) PMID:16602821
- Fgf13: (TS22, RNA in situ) PMID:14681479
- Cd247: (TS19, RNA in situ) PMID:16602821
- Lrig1 (leucine-rich repeats and immunoglobulin-like domains 1): (TS22, RNA in situ) PMID:14681479
- Dcc: (TS20, RNA in situ) PMID:31351040
- Grin2b: (TS19, RNA in situ) PMID:16602821
- Ccr8: (TS19, RNA in situ) PMID:16602821
- Ip6k2: (TS22, RNA in situ) PMID:14681479
- Hnrnpdl: (TS22, RNA in situ) PMID:14681479
- Nsfl1c: (TS19, RNA in situ) PMID:16602821
- Pabpn1 (poly(A) binding protein, nuclear 1): (TS19, RNA in situ) PMID:16602821
- Jun: (TS22, RNA in situ) PMID:14681479
- Mbp (myelin basic protein): (TS19, RNA in situ) PMID:16602821; (TS28, immunohistochemistry) PMID:18490449
- Ssh2: (TS22, RNA in situ) PMID:14531860
- Agpat5: (TS22, RNA in situ) PMID:14681479
- Sp5: (TS18, RNA in situ) PMID:11071760; (TS15, RNA in situ) PMID:11071760
- Cdr2: (TS19, RNA in situ) PMID:16602821
- Slc39a1: (TS22, RNA in situ) PMID:14681479
- Gart: (TS22, RNA in situ) PMID:14681479
- Fgf12 (fibroblast growth factor 12): (TS22, RNA in situ) PMID:14681479
- Per1: (TS19, RNA in situ) PMID:16602821
- Glul: (TS22, RNA in situ) PMID:14681479
- Zfp41: (TS17, RNA in situ) PMID:15618518; (TS18, RNA in situ) PMID:15618518
- Wnk1: (TS22, RNA in situ) PMID:14681479; (TS19, RNA in situ) PMID:16602821
- Prox1 (prospero homeobox 1): (TS17, RNA in situ) PMID:15618518; (TS20, RNA in situ) PMID:7908825; 2 more
- Bpifa2: (TS19, RNA in situ) PMID:16602821
- Ifi44: (TS19, RNA in situ) PMID:16602821
- Akt3: (TS19, RNA in situ) PMID:16602821
- Patz1: (TS17, RNA in situ) PMID:22886576; (TS17, RNA in situ) PMID:20059953; 5 more
- Cdk1: (TS22, RNA in situ) PMID:14681479
- Adra2c: (TS19, RNA in situ) PMID:16602821
- Ets1: (TS22, RNA in situ) PMID:14681479
- Uhrf1: (TS15, RNA in situ) PMID:20059953; (TS17, RNA in situ) PMID:20059953
- Nceh1: (TS23, RNA in situ) PMID:21267068
- Plppr2: (TS23, RNA in situ) PMID:21267068
- Tgm2: (TS23, RT-PCR) PMID:15857675; (TS21, RT-PCR) PMID:15857675
- Eif4e3: (TS19, RNA in situ) PMID:16602821
- Ppp6r2: (TS19, RNA in situ) PMID:16602821; (TS23, RNA in situ) PMID:21267068
- Klk8: (TS19, RNA in situ) PMID:16602821
- Gstp1: (TS22, RNA in situ) PMID:14681479; (TS19, RNA in situ) PMID:16602821
- Strn: (TS19, RNA in situ) PMID:16602821
- Ptprf: (TS22, RNA in situ) PMID:9784606
- Smc4: (TS22, RNA in situ) PMID:14681479
- Rspo2: (TS20, RNA in situ) PMID:22923088; (TS15, knock-in reporter) PMID:18067586; 3 more
- Acsbg1 (acyl-CoA synthetase bubblegum family member 1): (TS22, RNA in situ) PMID:14681479; (TS19, RNA in situ) PMID:16602821
- Srgap3: (TS22, RNA in situ) PMID:14681479; (TS19, RNA in situ) PMID:16602821
- Msmo1 (methylsterol monoxygenase 1): (TS22, RNA in situ) PMID:14681479; (TS19, RNA in situ) PMID:16602821
- Foxa1: (TS22, RNA in situ) PMID:14681479; (TS19, RNA in situ) PMID:16602821; 2 more
- Ankrd54: (TS19, RNA in situ) PMID:16602821
- Kifc5b: (TS22, RNA in situ) PMID:14681479
- Bmp6: (TS17, RNA in situ) PMID:9187146; (TS20, RNA in situ) PMID:10625551; 3 more
- Akr1b8: (TS22, RNA in situ) PMID:14681479
- Vax1 (ventral anterior homeobox 1): (TS22, RNA in situ) PMID:14681479
- Trim44: (TS19, RNA in situ) PMID:16602821
- Pde7a (phosphodiesterase 7A): (TS22, RNA in situ) PMID:14681479
- Fzd5: (TS20, RNA in situ) PMID:17582687; (TS19, RNA in situ) PMID:18364260; 4 more
- Meis2: (TS19, RNA in situ) PMID:9337137; (TS22, RNA in situ) PMID:14681479; 1 more
- Prdm8: (TS23, RNA in situ) PMID:21267068
- Nrcam: (TS22, RNA in situ) PMID:11329126; (TS22, RNA in situ) PMID:14681479; 3 more
- Gpr6: (TS19, RNA in situ) PMID:16602821
- Tgm3: (TS22, RNA in situ) PMID:14681479
- Kifc2: (TS22, RNA in situ) PMID:14681479
- Tnni3: (TS22, RNA in situ) PMID:14681479
- B4galt3: (TS22, RNA in situ) PMID:14681479
- Mapt: (TS23, RNA in situ) PMID:21267068
- Pdpk1: (TS19, RNA in situ) PMID:16602821
- Insig2: (TS19, RNA in situ) PMID:16602821
- Tspan7: (TS19, RNA in situ) PMID:16602821
- Mki67: (TS20, immunohistochemistry) PMID:21525287; (TS20, immunohistochemistry) PMID:23307637; 1 more
- Drosha: (TS19, RNA in situ) PMID:16602821
- Synj1: (TS22, RNA in situ) PMID:14681479
- Apobec3: (TS22, RNA in situ) PMID:14681479
- Mgll: (TS22, RNA in situ) PMID:21345367
- Napb: (TS23, RNA in situ) PMID:21267068
- Nexmif: (TS20, RNA in situ) PMID:19524067
- Snx5: (TS19, RNA in situ) PMID:16602821
- Rtn4: (TS23, RT-PCR) PMID:22860215
- Stmn4: (TS22, RNA in situ) PMID:14681479
- Cdh8: (TS19, RNA in situ) PMID:9022055; (TS19, RNA in situ) PMID:16602821; 3 more
- Rara: (TS22, RNA in situ) PMID:14681479
- Baz2a: (TS17, RNA in situ) PMID:15618518; (TS19, RNA in situ) PMID:16602821
- Plk2: (TS22, RNA in situ) PMID:14681479
- Atic: (TS22, RNA in situ) PMID:14681479; (TS19, RNA in situ) PMID:16602821
- Cln3: (TS19, RNA in situ) PMID:16602821
- Atp5f1b: (TS19, RNA in situ) PMID:16602821
- Sf1: (TS19, RNA in situ) PMID:16602821
- Cnot9: (TS28, western) PMID:21741365
- Vcam1: (TS19, RNA in situ) PMID:16602821
- Otx1: (TS15, RNA in situ) PMID:1353865; (TS15, RNA in situ) PMID:12055180; 18 more
- Isl1: (TS21, knock-in reporter) PMID:23906961; (TS20, immunohistochemistry) PMID:16957084; 7 more
- Nkd2 (naked cuticle 2): (TS19, RNA in situ) PMID:16602821
- Cnot6l: (TS28, western) PMID:21741365
- Npepps: (TS22, RNA in situ) PMID:14681479
- Pycr2: (TS22, RNA in situ) PMID:14681479
- Adora2a: (TS19, RNA in situ) PMID:16602821
- Mtor: (TS19, RNA in situ) PMID:16602821
- Adnp: (TS19, RNA in situ) PMID:16602821
- Ensa: (TS19, RNA in situ) PMID:16602821
- Fkbp3: (TS22, RNA in situ) PMID:14681479; (TS17, RT-PCR) PMID:15908283
- Hsd3b1 (hydroxy-delta-5-steroid dehydrogenase, 3 beta- and steroid delta-isomerase 1): (TS22, RNA in situ) PMID:14681479
- Ptprd: (TS22, RNA in situ) PMID:14681479
- Tbc1d17: (TS19, RNA in situ) PMID:16602821
- Acadsb: (TS22, RNA in situ) PMID:14681479
- Melk (maternal embryonic leucine zipper kinase): (TS22, RNA in situ) PMID:14681479
- Gab2: (TS22, RNA in situ) PMID:12819203
- Cdk5r1: (TS19, RNA in situ) PMID:16602821; (TS22, RNA in situ) PMID:14681479
- P2rx3: (TS15, immunohistochemistry) PMID:12351197
- Chst8: (TS23, RNA in situ) PMID:21267068
- Kcna1: (TS17, immunohistochemistry) PMID:9671659; (TS15, RNA in situ) PMID:9671659; 1 more
- Prmt3: (TS19, RNA in situ) PMID:16602821
- Mbd2: (TS19, RNA in situ) PMID:16602821
- Msx1: (TS15, knock-in reporter) PMID:12874124; (TS17, knock-in reporter) PMID:12874124; 2 more
- Cul5: (TS15, knock-in reporter) PMID:30269386
- Ano10: (TS17, RNA in situ) PMID:19059364
- Foxf1: (TS16, RNA in situ) PMID:17962963
- Fst: (TS20, RNA in situ) PMID:7821227; (TS19, RNA in situ) PMID:20436479
- Nos1: (TS22, RNA in situ) PMID:14681479; (TS25, immunohistochemistry) PMID:22262671; 2 more
- Zfp219: (TS19, RNA in situ) PMID:20059953; (TS15, RNA in situ) PMID:20059953
- Nkx2-9: (TS17, RNA in situ) PMID:15618518; (TS21, RNA in situ) PMID:9545546; 1 more
- Fubp1: (TS19, RNA in situ) PMID:16602821
- Actl6b: (TS20, RNA in situ) PMID:12368262
- Zfp386: (TS17, RNA in situ) PMID:15618518
- Mgst3: (TS22, RNA in situ) PMID:14681479
- Cdkn2d: (TS19, RNA in situ) PMID:16602821
- Nlgn3: (TS19, RNA in situ) PMID:16602821
- Fbxo38: (TS19, RNA in situ) PMID:16602821
- Sall2: (TS19, RNA in situ) PMID:18818376; (TS19, RNA in situ) PMID:16602821; 2 more
- Azi2: (TS19, RNA in situ) PMID:16602821
- Traf4: (TS22, RNA in situ) PMID:14681479
- Htr3a: (TS19, RNA in situ) PMID:16602821
- Tle3: (TS20, RNA in situ) PMID:8645603; (TS22, RNA in situ) PMID:14681479; 1 more
- Tgfb2: (TS19, RNA in situ) PMID:16602821
- Dnajb1: (TS19, RNA in situ) PMID:16602821
- Os9: (TS22, RNA in situ) PMID:14681479
- Ankfy1 (ankyrin repeat and FYVE domain containing 1): (TS17, RNA in situ) PMID:15618518; (TS16, RNA in situ) PMID:15618518
- Kcnj6: (TS22, RNA in situ) PMID:14681479
- Arnt2 (aryl hydrocarbon receptor nuclear translocator 2): (TS19, RNA in situ) PMID:12502753
- Pten: (TS19, RNA in situ) PMID:16602821
- Ass1: (TS22, RNA in situ) PMID:14681479
- Dner: (TS23, RNA in situ) PMID:21267068
- Eomes: (TS17, RNA in situ) PMID:10473127; (TS22, RNA in situ) PMID:14681479
- Limch1 (LIM and calponin homology domains 1): (TS19, RNA in situ) PMID:16602821
- Atp6v1e1: (TS22, RNA in situ) PMID:14681479
- Ptdss1: (TS22, RNA in situ) PMID:14681479
- Shox2: (TS17, RNA in situ) PMID:39389973; (TS17, RNA in situ) PMID:25528224; 5 more
- Col18a1: (TS22, RNA in situ) PMID:14681479
- Marcksl1: (TS19, RNA in situ) PMID:16602821; (TS22, RNA in situ) PMID:14681479
- Spc25 (SPC25, NDC80 kinetochore complex component, homolog (S. cerevisiae)): (TS24, RNA in situ) PMID:15226823
- Hgh1: (TS19, RNA in situ) PMID:16602821
- Cdk14: (TS22, RNA in situ) PMID:14681479
- Htra1: (TS23, RT-PCR) PMID:15557215
- Myo7a: (TS19, RNA in situ) PMID:16602821
- Map4k3: (TS22, RNA in situ) PMID:14681479
- Has2 (hyaluronan synthase 2): (TS22, RNA in situ) PMID:14681479
- Chkb (choline kinase beta): (TS22, RNA in situ) PMID:14681479
- Apod: (TS19, RNA in situ) PMID:16602821
- Rheb: (TS19, RNA in situ) PMID:16602821
- Mcm6 (minichromosome maintenance complex component 6): (TS15, RNA in situ) PMID:20059953; (TS17, RNA in situ) PMID:20059953
- Cfap410: (TS22, RNA in situ) PMID:14681479
- Ncoa2: (TS19, RNA in situ) PMID:16602821
- Dok4: (TS19, RNA in situ) PMID:16602821
- Gria1: (TS20, RNA in situ) PMID:21192082; (TS22, RNA in situ) PMID:14681479
- Cacng8: (TS19, RNA in situ) PMID:16602821
- Dusp3: (TS19, RNA in situ) PMID:16602821
- Zwint: (TS19, RNA in situ) PMID:16602821
- Ptprk (protein tyrosine phosphatase receptor type K): (TS19, RNA in situ) PMID:16602821
- Hdac1: (TS19, RNA in situ) PMID:16602821; (TS19, RNA in situ) PMID:20979029; 2 more
- Otop3: (TS23, RNA in situ) PMID:21267068
- Abca2: (TS28, immunohistochemistry) PMID:22860215; (TS23, RT-PCR) PMID:22860215
- Bcat1: (TS22, RNA in situ) PMID:14681479
- Actc1: (TS22, RNA in situ) PMID:14681479; (TS19, RNA in situ) PMID:16602821
- Rims4: (TS19, RNA in situ) PMID:16602821
- Ciita: (TS19, RNA in situ) PMID:16602821
- Crhr2: (TS19, RNA in situ) PMID:16602821
- Negr1: (TS22, RNA in situ) PMID:14681479
- Nedd9: (TS17, immunohistochemistry) PMID:18282814; (TS17, RNA in situ) PMID:25120220; 1 more
- Gnaq: (TS19, RNA in situ) PMID:16602821
- Dll3: (TS20, RNA in situ) PMID:19191219; (TS17, RNA in situ) PMID:16766699
- Utngn1: (TS21, RNA in situ) PMID:23027973; (TS21, RT-PCR) PMID:23027973
- Pla2g7: (TS22, RNA in situ) PMID:14681479
- Gpt: (TS22, RNA in situ) PMID:14681479
- Tead3: (TS21, RNA in situ) PMID:39557142
- Pacsin3: (TS19, RNA in situ) PMID:16602821
- Dhx57: (TS19, RNA in situ) PMID:16602821
- Nanos1: (TS19, RNA in situ) PMID:16602821
- Hspb8: (TS22, RNA in situ) PMID:14681479
- Pde6d: (TS22, RNA in situ) PMID:14681479
- Rnpepl1: (TS19, RNA in situ) PMID:16602821
- Rnf130: (TS19, RNA in situ) PMID:16602821
- Lrp1: (TS20, immunohistochemistry) PMID:23615909
- Ugdh (UDP-glucose dehydrogenase): (TS22, RNA in situ) PMID:14681479
- Ube2g2: (TS22, RNA in situ) PMID:14681479
- Atrx: (TS19, RNA in situ) PMID:7874112
- Cemip2: (TS22, RNA in situ) PMID:14681479
- Ext2: (TS19, RNA in situ) PMID:16602821
- Dvl3: (TS28, RNA in situ) PMID:16487141
- Drd3 (dopamine receptor D3): (TS15, RNA in situ) PMID:8601467; (TS19, RNA in situ) PMID:16602821
- Dlst: (TS22, RNA in situ) PMID:14681479
- Septin4: (TS19, RNA in situ) PMID:16602821
- Mapk3: (TS22, RNA in situ) PMID:14681479
- Amy1 (amylase 1, salivary): (TS22, RNA in situ) PMID:14681479
- Dbx1: (TS20, RNA in situ) PMID:9232602; (TS20, RNA in situ) PMID:1355604; 8 more
- Etv1: (TS19, RNA in situ) PMID:16602821
- Hnrnph3: (TS19, RNA in situ) PMID:16602821
- Pkd2: (TS19, RNA in situ) PMID:16602821
- Enpp1: (TS19, RNA in situ) PMID:16602821
- Htr2b: (TS19, RNA in situ) PMID:16602821
- Sox2: (TS22, immunohistochemistry) PMID:39557142; (TS24, immunohistochemistry) PMID:39557142; 10 more
- Gbe1: (TS22, RNA in situ) PMID:14681479
- Slc8a1: (TS22, RNA in situ) PMID:14681479; (TS28, RNA in situ) PMID:21862448
- Hmgn2: (TS15, RNA in situ) PMID:20059953; (TS17, RNA in situ) PMID:20059953; 1 more
- Lars1: (TS22, RNA in situ) PMID:14681479
- Prkacb: (TS22, RNA in situ) PMID:14681479
- Shcbp1: (TS19, RNA in situ) PMID:20436479; (TS20, RNA in situ) PMID:20436479
- Rac1 (Rac family small GTPase 1): (TS19, RNA in situ) PMID:16602821
- Sall4: (TS15, RNA in situ) PMID:20059953; (TS19, RNA in situ) PMID:16602821
- Baiap2: (TS19, RNA in situ) PMID:16602821
- Flt4: (TS19, RNA in situ) PMID:16602821
- Wdr13: (TS19, RNA in situ) PMID:16602821
- Slco1c1: (TS19, RNA in situ) PMID:16602821
- Arid5b: (TS17, RNA in situ) PMID:11404092
- Slc16a6: (TS19, RNA in situ) PMID:16602821
- Eml4: (TS26, RNA in situ) PMID:17196341
- Kif18a: (TS19, RNA in situ) PMID:16602821
- Atr: (TS19, RNA in situ) PMID:16602821
- Zfp788: (TS22, RNA in situ) PMID:14681479
- Fabp4: (TS19, RNA in situ) PMID:16602821
- BC005537 (cDNA sequence BC005537): (TS19, RNA in situ) PMID:16602821
- Hsd11b2: (TS22, RNA in situ) PMID:14681479
- Gcnt1: (TS22, RNA in situ) PMID:14681479
- Dlx2: (TS22, RNA in situ) PMID:14681479; (TS22, RNA in situ) PMID:9108373; 29 more
- Mkrn1: (TS22, RNA in situ) PMID:10843807
- Mboat7: (TS22, RNA in situ) PMID:14681479
- Psma6: (TS19, RNA in situ) PMID:16602821
- Atp6v1g2: (TS22, RNA in situ) PMID:14681479
- Wnt7b: (TS19, RNA in situ) PMID:18364260; (TS19, RNA in situ) PMID:20436479; 6 more
- Hs6st1: (TS22, RNA in situ) PMID:14681479; (TS22, RNA in situ) PMID:21951307
- Carns1: (TS22, RNA in situ) PMID:14681479
- Map1b: (TS19, RNA in situ) PMID:16602821
- Nisch: (TS19, RNA in situ) PMID:16602821
- Bax: (TS15, RNA in situ) PMID:29775594
- Trpv3: (TS19, RNA in situ) PMID:16602821
- Tubb3: (TS16, immunohistochemistry) PMID:14643685; (TS16, immunohistochemistry) PMID:10200315; 19 more
- Hsd17b4: (TS22, RNA in situ) PMID:14681479
- Eef1a1: (TS19, RNA in situ) PMID:16602821
- Rbm39 (RNA binding motif protein 39): (TS19, RNA in situ) PMID:16602821
- Sall3: (TS19, RNA in situ) PMID:8798152; (TS20, RNA in situ) PMID:11231076; 1 more
- Fgf14 (fibroblast growth factor 14): (TS22, RNA in situ) PMID:14681479
- Ascl2: (TS22, RNA in situ) PMID:14681479
- Dusp8: (TS19, RNA in situ) PMID:16602821
- Gaa: (TS19, RNA in situ) PMID:16602821
- Ldha: (TS22, RNA in situ) PMID:14681479
- Adar: (TS19, RNA in situ) PMID:16602821; (TS22, RNA in situ) PMID:14681479
- Galnt9: (TS22, RNA in situ) PMID:14681479
- Gucy1b1: (TS22, RNA in situ) PMID:14681479
- Cdh22: (TS17, RNA in situ) PMID:10398531; (TS22, RNA in situ) PMID:20723620
- Galntl6: (TS22, RNA in situ) PMID:14681479
- Ankrd6: (TS28, RNA in situ) PMID:12203740
- Hdac8: (TS16, RNA in situ) PMID:20979029; (TS19, RNA in situ) PMID:20979029
- Map3k7cl: (TS22, RNA in situ) PMID:14681479
- Rev3l: (TS22, RNA in situ) PMID:26068067; (TS22, RNA in situ) PMID:14681479
- Acot2: (TS22, RNA in situ) PMID:14681479
- Smad5 (SMAD family member 5): (TS22, RNA in situ) PMID:14681479
- Zcchc12 (zinc finger, CCHC domain containing 12): (TS17, RNA in situ) PMID:19578717
- Homer1: (TS22, RNA in situ) PMID:14681479; (TS19, RNA in situ) PMID:16602821
- Enah: (TS19, RNA in situ) PMID:16602821
- Gas1: (TS15, RNA in situ) PMID:11231094; (TS22, RNA in situ) PMID:14681479; 3 more
- Cimip2c: (TS19, RNA in situ) PMID:16602821
- Cbfa2t3: (TS19, RNA in situ) PMID:16602821; (TS19, RNA in situ) PMID:19618476
- Akr1d1: (TS22, RNA in situ) PMID:14681479
- Foxp2: (TS19, RNA in situ) PMID:16602821; (TS17, RNA in situ) PMID:21192082; 1 more
- Zfp758: (TS19, RNA in situ) PMID:16602821
- Casp3 (caspase 3): (TS20, immunohistochemistry) PMID:28219675; (TS19, RNA in situ) PMID:16602821
- Rtn2: (TS19, RNA in situ) PMID:16602821; (TS17, RNA in situ) PMID:15618518; 1 more
- Ca2: (TS22, RNA in situ) PMID:14681479
- Lipa: (TS22, RNA in situ) PMID:14681479
- Mylk: (TS19, RNA in situ) PMID:16602821
- Cyp4f13: (TS22, RNA in situ) PMID:14681479
- Myc: (TS19, RNA in situ) PMID:16602821
- Col20a1: (TS19, RNA in situ) PMID:16602821
- Cap1: (TS19, RNA in situ) PMID:16602821
- Grm4: (TS19, RNA in situ) PMID:16602821
- Gmppb: (TS22, RNA in situ) PMID:14681479
- Pola2: (TS22, RNA in situ) PMID:14681479
- Ptges: (TS22, RNA in situ) PMID:14681479
- Frzb: (TS22, RNA in situ) PMID:14681479; (TS17, RNA in situ) PMID:35831952
- Acp2: (TS19, RNA in situ) PMID:16602821
- Hlf: (TS22, RNA in situ) PMID:14681479
- Pdgfra (platelet derived growth factor receptor, alpha polypeptide): (TS20, RNA in situ) PMID:11493571; (TS22, RNA in situ) PMID:14681479; 1 more
- Apba2: (TS22, RNA in situ) PMID:14681479
- Adamts1: (TS22, RNA in situ) PMID:14681479
- Acot4: (TS22, RNA in situ) PMID:14681479
- Atxn10: (TS19, RNA in situ) PMID:16602821
- Ext1: (TS22, RNA in situ) PMID:14681479
- Ror1: (TS17, RNA in situ) PMID:11429290; (TS15, RNA in situ) PMID:11429290
- Dock7: (TS19, RNA in situ) PMID:16602821
- Chrna6: (TS19, RNA in situ) PMID:16602821
- Nfix: (TS22, RNA in situ) PMID:14681479
- Gfap: (TS19, RNA in situ) PMID:16602821
- Sparcl1 (SPARC-like 1): (TS19, RNA in situ) PMID:16602821
- Dmbt1 (deleted in malignant brain tumors 1): (TS19, RNA in situ) PMID:16602821
- Got2: (TS22, RNA in situ) PMID:14681479
- Slc4a8: (TS22, RNA in situ) PMID:14681479
- Sdcbp: (TS19, RNA in situ) PMID:16602821
- Arhgef7: (TS19, RNA in situ) PMID:16602821
- Tmem35a: (TS23, RNA in situ) PMID:21267068
- Csl (citrate synthase like): (TS22, RNA in situ) PMID:14681479; (TS22, RNA in situ) PMID:17626619
- Cbln2: (TS19, RNA in situ) PMID:16602821
- Clock: (TS22, RNA in situ) PMID:14681479
- En1: (TS20, immunohistochemistry) PMID:19940436; (TS19, RNA in situ) PMID:16602821; 1 more
- Gpx8 (glutathione peroxidase 8 (putative)): (TS22, RNA in situ) PMID:14681479
- Enpp5: (TS19, RNA in situ) PMID:16602821
- Tomm70a: (TS22, RNA in situ) PMID:14681479
- Bmx: (TS19, RNA in situ) PMID:16602821
- Ap2m1: (TS22, RNA in situ) PMID:14681479
- Evx2: (TS19, RNA in situ) PMID:16602821
- Efna3: (TS22, RNA in situ) PMID:14681479
- Bicral: (TS22, RNA in situ) PMID:14681479
- Erbb3: (TS26, RNA in situ) PMID:9342050
- Emx2: (TS17, RT-PCR) PMID:20667915; (TS15, RNA in situ) PMID:11820816; 14 more
- Apc: (TS19, RNA in situ) PMID:16602821; (TS23, RNA in situ) PMID:21267068
- Tgtp1: (TS22, RNA in situ) PMID:14681479
- Hnf1b: (TS22, RNA in situ) PMID:14681479
- Dhh: (TS19, RNA in situ) PMID:16602821
- Axl: (TS19, RNA in situ) PMID:16602821
- Gabrb2: (TS22, RNA in situ) PMID:14681479; (TS19, RNA in situ) PMID:16602821
- Thoc2l: (TS19, RNA in situ) PMID:16602821
- Dtna: (TS19, RNA in situ) PMID:16602821
- Six5: (TS22, RNA in situ) PMID:14681479
- Osbpl1a: (TS19, RNA in situ) PMID:16602821
- Calb2: (TS22, RNA in situ) PMID:14681479; (TS19, immunohistochemistry) PMID:10479068; 2 more
- Dgcr6: (TS19, RNA in situ) PMID:16602821
- Myg1: (TS20, RNA in situ) PMID:19014353
- Mtmr1: (TS22, RNA in situ) PMID:14681479
- Etl4 (enhancer trap locus 4): (TS19, knock-in reporter) PMID:16204209
- Robo2: (TS22, RNA in situ) PMID:10864955; (TS25, RNA in situ) PMID:10864955; 4 more
- Bmyc: (TS19, RNA in situ) PMID:16602821
- Cit: (TS19, RNA in situ) PMID:16602821
- Thbs3: (TS27, RNA in situ) PMID:8400410; (TS17, RNA in situ) PMID:15618518; 1 more
- Cd200r1: (TS19, RNA in situ) PMID:16602821
- Wt1 (WT1 transcription factor): (TS22, RNA in situ) PMID:14681479
- Rdh10: (TS22, RT-PCR) PMID:18399539
- Ndufb8 (NADH:ubiquinone oxidoreductase subunit B8): (TS22, RNA in situ) PMID:14681479
- Mapk10: (TS19, RNA in situ) PMID:8717339; (TS19, RNA in situ) PMID:16602821
- Ddi1: (TS17, RNA in situ) PMID:29788202; (TS15, RNA in situ) PMID:29788202
- Pura: (TS22, RNA in situ) PMID:14681479
- Srebf1: (TS22, RNA in situ) PMID:14681479
- Grb2: (TS25, RNA in situ) PMID:7689150
- Ube3b: (TS22, RNA in situ) PMID:14681479
- Bicd2: (TS19, RNA in situ) PMID:16602821
- Cited2: (TS22, RNA in situ) PMID:14681479
- Gja4: (TS19, RNA in situ) PMID:16602821
- Ccna2: (TS22, RNA in situ) PMID:14681479
- Fzd8: (TS19, RNA in situ) PMID:18364260; (TS15, RNA in situ) PMID:10559494; 4 more
- Add2: (TS23, RNA in situ) PMID:21267068
- Cpne4: (TS23, RNA in situ) PMID:21267068
- Eif4g3: (TS23, RNA in situ) PMID:21267068
- Abcc5 (ATP-binding cassette, sub-family C member 5): (TS22, RNA in situ) PMID:14681479
- Nckap5l: (TS19, RNA in situ) PMID:16602821
- Npr2: (TS22, RNA in situ) PMID:14681479
- Bhlhe41: (TS15, RNA in situ) PMID:12175508
- Ddx5: (TS22, RNA in situ) PMID:14681479
- Dnmt1: (TS15, RNA in situ) PMID:20059953; (TS17, RNA in situ) PMID:20059953; 1 more
- Adrb2: (TS19, RNA in situ) PMID:16602821
- Cdkn1c: (TS22, RNA in situ) PMID:14681479; (TS17, RNA in situ) PMID:23674600; 2 more
- Cnr2: (TS19, RNA in situ) PMID:16602821
- Mdk: (TS19, RNA in situ) PMID:16602821; (TS22, RNA in situ) PMID:14681479
- Sema4d: (TS19, RNA in situ) PMID:16602821
- Pik3r1: (TS22, RNA in situ) PMID:14681479; (TS19, RNA in situ) PMID:16602821
- Actr10: (TS22, RNA in situ) PMID:14681479
- Zfhx2: (TS18, RNA in situ) PMID:15618518; (TS17, RNA in situ) PMID:15618518
- Rspo3: (TS20, knock-in reporter) PMID:16963017; (TS19, knock-in reporter) PMID:16963017; 3 more
- Dbx2: (TS21, RNA in situ) PMID:8798145; (TS23, RNA in situ) PMID:8798145; 3 more
- Sema4b: (TS19, RNA in situ) PMID:16602821
- Dmtf1: (TS19, RNA in situ) PMID:16602821
- Cyp51: (TS22, RNA in situ) PMID:14681479
- Tox: (TS18, RNA in situ) PMID:15618518; (TS23, RNA in situ) PMID:21267068; 1 more
- Nme2: (TS22, RNA in situ) PMID:14681479
- B3gat1: (TS22, RNA in situ) PMID:14681479
- Dock10: (TS19, RNA in situ) PMID:16602821
- Bnip3l: (TS22, RNA in situ) PMID:14681479; (TS19, RNA in situ) PMID:16602821
- Fgf15: (TS22, RNA in situ) PMID:14681479; (TS22, RNA in situ) PMID:16123981; 16 more
- Epb41: (TS19, RNA in situ) PMID:16602821
- Mcm7: (TS15, RNA in situ) PMID:20059953; (TS22, RNA in situ) PMID:14681479
- Arid1a: (TS22, RNA in situ) PMID:14681479
- Nkx6-2: (TS20, RNA in situ) PMID:20549744; (TS19, RNA in situ) PMID:22090484; 4 more
- Syncrip: (TS22, RNA in situ) PMID:14681479
- Xlr4b: (TS27, RT-PCR) PMID:15908953; (TS28, RT-PCR) PMID:15908953; 1 more
- Mnx1: (TS17, RNA in situ) PMID:15618518
- Tenm2: (TS20, RNA in situ) PMID:12915301; (TS22, RNA in situ) PMID:14681479
- Ca1: (TS22, RNA in situ) PMID:14681479
- Degs1: (TS22, RNA in situ) PMID:14681479
- Kctd18: (TS19, RNA in situ) PMID:16602821
- Atg4b (autophagy related 4B, cysteine peptidase): (TS19, RNA in situ) PMID:16602821
- Abcc9: (TS22, RNA in situ) PMID:14681479
- Foxj1: (TS15, RNA in situ) PMID:9187146
- Prdm16: (TS20, RNA in situ) PMID:19050759
- Postn: (TS21, immunohistochemistry) PMID:18040074; (TS20, immunohistochemistry) PMID:18040074
- Mcf2l: (TS22, RNA in situ) PMID:12799088
- Hsd3b6: (TS22, RNA in situ) PMID:14681479
- Top2b: (TS19, RNA in situ) PMID:16602821
- Gclc: (TS20, RNA in situ) PMID:11933164; (TS16, RNA in situ) PMID:11933164
- Plcd4: (TS22, RNA in situ) PMID:14681479
- Pcdha: (TS22, RNA in situ) PMID:14681479
- Ggt7: (TS22, RNA in situ) PMID:14681479
- Setd5: (TS22, RNA in situ) PMID:14681479
- Tubb4a: (TS22, RNA in situ) PMID:14681479
- Cybrd1: (TS19, RNA in situ) PMID:16602821
- Spock1: (TS23, RNA in situ) PMID:21267068
- Tle5: (TS15, RNA in situ) PMID:20059953; (TS22, RNA in situ) PMID:14681479; 2 more
- Cspg5: (TS19, RNA in situ) PMID:16602821
- Tenm4: (TS20, RNA in situ) PMID:12915301; (TS15, RNA in situ) PMID:12915301; 1 more
- Gata6: (TS19, RNA in situ) PMID:16602821
- Erc2 (ELKS/RAB6-interacting/CAST family member 2): (TS19, RNA in situ) PMID:16602821
- Dkk1: (TS16, RNA in situ) PMID:10495270; (TS15, RNA in situ) PMID:10495270; 2 more
- Adsl: (TS19, RNA in situ) PMID:16602821
- Ghitm: (TS22, RNA in situ) PMID:14681479
- Ephb6: (TS22, RNA in situ) PMID:14681479; (TS19, RNA in situ) PMID:16602821
- Slc14a2: (TS22, RNA in situ) PMID:14681479
- Tcf7l1: (TS17, RNA in situ) PMID:15618518; (TS17, RNA in situ) PMID:35831952; 3 more
- Gm20186: (TS22, RNA in situ) PMID:14681479
- Hdac6: (TS19, RNA in situ) PMID:16602821
- Hif1a: (TS15, RNA in situ) PMID:20059953; (TS17, RNA in situ) PMID:20059953; 1 more
- Hip1r: (TS28, RNA in situ) PMID:24712472; (TS23, RNA in situ) PMID:24712472; 2 more
- Gtpbp2: (TS19, RNA in situ) PMID:16602821
- Gtf2ird1: (TS26, knock-in reporter) PMID:17239664; (TS28, knock-in reporter) PMID:17239664; 5 more
- Zc2hc1a: (TS23, RNA in situ) PMID:21267068
- Slc19a1: (TS22, RNA in situ) PMID:14681479
- Nkain4 (Na+/K+ transporting ATPase interacting 4): (TS22, RNA in situ) PMID:14681479; (TS19, RNA in situ) PMID:16602821
- Pemt: (TS19, RNA in situ) PMID:16602821
- Fgf7: (TS22, RNA in situ) PMID:14681479
- Trmt112: (TS19, RNA in situ) PMID:22685353; (TS17, RNA in situ) PMID:22685353
- Pax3: (TS20, RNA in situ) PMID:2022185; (TS17, RNA in situ) PMID:15618518; 1 more
- Dynlrb1: (TS19, RNA in situ) PMID:16602821
- Suox: (TS22, RNA in situ) PMID:14681479
- Gpr158: (TS19, RNA in situ) PMID:16602821
- Tmem33: (TS19, RNA in situ) PMID:16602821
- Trpv6: (TS19, RNA in situ) PMID:16602821
- Gal: (TS19, RNA in situ) PMID:16602821
- Mllt3: (TS20, knock-in reporter) PMID:19000783
- Gli1: (TS20, RNA in situ) PMID:28219675; (TS17, RNA in situ) PMID:9152005; 5 more
- Plxnb2: (TS22, RNA in situ) PMID:15661641; (TS22, RNA in situ) PMID:14681479
- Bace2: (TS22, RNA in situ) PMID:14681479
- Lpar3: (TS19, RNA in situ) PMID:16602821
- Nrip1: (TS22, RNA in situ) PMID:14681479; (TS19, RNA in situ) PMID:16602821
- Mecp2: (TS22, RNA in situ) PMID:14681479; (TS19, RNA in situ) PMID:16602821
- Notch3: (TS19, RNA in situ) PMID:16602821; (TS22, RNA in situ) PMID:14681479
- Calb1: (TS22, RNA in situ) PMID:14681479; (TS28, immunohistochemistry) PMID:22522921
- Agtpbp1: (TS19, RNA in situ) PMID:16602821
- Fuca2 (fucosidase, alpha-L- 2, plasma): (TS22, RNA in situ) PMID:14681479
- Bak1: (TS15, RNA in situ) PMID:29775594
- Trib1: (TS19, RNA in situ) PMID:16602821
- Pde8b: (TS22, RNA in situ) PMID:14681479
- Cnp: (TS20, RNA in situ) PMID:9373029
- Ctbp1 (C-terminal binding protein 1): (TS19, RNA in situ) PMID:20059953
- Cyp39a1: (TS22, RNA in situ) PMID:14681479

Structure: diencephalon
Identifier: EMAPA:16896
Parent terms: part of future forebrain; part of forebrain
Child terms with annotated genes: future neurohypophysis (41); diencephalon gland (46); 3rd ventricle (114); diencephalon floor plate (68); diencephalon lamina terminalis (31); diencephalon lateral wall (1179); diencephalon roof plate (158); epithalamus (328); hypothalamus (4120); thalamus (3846); diencephalon meninges (141); diencephalon internal capsule (3); anterior commissure (42); diencephalon marginal layer (29); diencephalon ventricular layer (788); diencephalon mantle layer (731); optic tract (23); prethalamus (169); pituitary gland (2622); zona limitans intrathalamica (36); prosomere (54); diencephalon subventricular zone (9); diencephalon vascular element (4)
